Organism: Xenopus laevis
Source: Alliance of Genome Resources disease annotations
Evidence codes: IEA electronic annotation

Associated genes (2):
- scn1a.L (sodium channel, voltage gated, type I alpha subunit L homeolog): implicated via orthology, IEA based on SCN1A (Hsa)
- scn1a.S (sodium channel, voltage gated, type I alpha subunit S homeolog): implicated via orthology, IEA based on SCN1A (Hsa)

Disease: developmental and epileptic encephalopathy 6B
A developmental and epileptic encephalopathy characterized by early-infantile seizure onset, profoundly impaired intellectual development, and a hyperkinetic movement disorder that has material basis in heterozygous mutation in the SCN1A gene on chromosome 2q24.
Identifier: DOID:0070379
Synonyms: DEE6B; developmental and epileptic encephalopathy 6B, non-Dravet
Parent terms: is a autosomal dominant disease; is a developmental and epileptic encephalopathy
